GO term: atrioventricular canal development
Species: Homo sapiens
Database: Gene Ontology annotations
Description: The progression of the atrioventricular canal over time, from its formation to the mature structure. The atrioventricular canal is the part of the heart connecting the atrium to the cardiac ventricle.
Identifier: GO:0036302
Parent terms: is a animal gross anatomical part developmental process; part of heart development
Child terms with annotated genes: atrioventricular canal morphogenesis (4)
Aspect: biological process
Evidence codes: IEA electronic annotation; IMP mutant phenotype; ISS sequence or structural similarity; NAS non-traceable author statement

Genes annotated directly (6):
- FOXN4 (forkhead box N4): involved in, ISS
- GATA4 (GATA binding protein 4): involved in, NAS PMID:26786210; IEA
- GATA6 (GATA binding protein 6): involved in, NAS PMID:26786210
- PTPN11 (protein tyrosine phosphatase non-receptor type 11): involved in, IMP PMID:12058348
- TBX2 (T-box transcription factor 2): involved in, ISS; IEA; ISS PMID:22130515
- TBX3 (T-box transcription factor 3): involved in, IEA; ISS PMID:22130515

Genes annotated directly: involved in, ISS; IEA (4):
- HAS2 (hyaluronan synthase 2)
- RBPJ (recombination signal binding protein for immunoglobulin kappa J region)
- SMAD4 (SMAD family member 4)
- TBX20 (T-box transcription factor 20)

Further genes annotated to more specific terms (2):
BMP2, ENG
